# methoxatin

Organism: Homo sapiens
Source: DSigDB
Evidence: text mining of abstracts

Genes named with it (4):
- AKR1B1 (aldo-keto reductase family 1 member B): PMID 22188488, 20306188, 23760531, 24036413, 20148520, 20559622
- GLUD1 (glutamate dehydrogenase 1): PMID 24287902, 20669254, 20673625, 23934069, 20206593, 23596526
- INS (insulin): PMID 24251189, 21814553, 20190030, 23085227, 21679233
- OPTN (optineurin): PMID 22188488, 20306188, 23760531, 20148520, 22790543, 20559622
